Charcot-Marie-Tooth disease type 4
Homo sapiens, DisGeNET, all sources

UMLS: C4082197
Class: Disease or Syndrome

Score 0.1 to 0.3 (11):
- MTMR2 (myotubularin related protein 2)
- SH3TC2 (SH3 domain and tetratricopeptide repeats 2)
- GDAP1 (ganglioside induced differentiation associated protein 1)
- PRX (periaxin)
- FGD4 (FYVE, RhoGEF and PH domain containing 4)
- EGR2 (early growth response 2)
- SBF1 (SET binding factor 1)
- FIG4 (FIG4 phosphoinositide 5-phosphatase)
- NDRG1 (N-myc downstream regulated 1)
- SBF2 (SET binding factor 2)
- SBF2-AS1 (SBF2 antisense RNA 1)

Score below 0.1, mostly text-mined (3):
MAG, MTM1, SCO2
